# familial hypocalciuric hypercalcemia 2

Organism: Danio rerio
Source: Alliance of Genome Resources disease annotations
Evidence codes: IEA electronic annotation

A familial hypocalciuric hypercalcemia that has material basis in heterozygous mutation in the GNA11 gene on chromosome 19p13.

Associated genes (2):
- gna11a (G protein subunit alpha 11a): implicated via orthology, IEA based on GNA11 (Hsa)
- gna11b (G protein subunit alpha 11b): implicated via orthology, IEA based on GNA11 (Hsa)

Identifier: DOID:0060701
Synonyms: familial benign hypercalcemia, type 2; familial benign hypercalcemia, type II; familial hypocalciuric hypercalcemia type 2; familial hypocalciuric hypercalcemia, type II; FBH2; FHH type 2
Parent terms: is a familial hypocalciuric hypercalcemia
